# autism spectrum disorder - epilepsy - arthrogryposis syndrome

Organism: Homo sapiens
Source: GenCC gene-disease validity submissions

Genes (1):
- SLC35A3 (solute carrier family 35 member A3): strong (autosomal recessive, Labcorp Genetics (formerly Invitae)) PMID:16344554 PMID:24031089; supportive (autosomal recessive, Orphanet) PMID:24031089; strong (autosomal recessive, PanelApp Australia) PMID:24031089 PMID:28328131; definitive (autosomal recessive, Natera)

Identifier: MONDO:0014248
